protein tyrosine phosphatase activity
Candida tropicalis MYA-3404, Gene Ontology annotations

Catalysis of the reaction: protein tyrosine phosphate + H2O = protein tyrosine + phosphate.

Identifier: GO:0004725
Parent terms: is a phosphoprotein phosphatase activity
Aspect: molecular function
Evidence codes: IEA electronic annotation

Genes annotated directly: enables, IEA (15):
- CDC14 (phosphoprotein phosphatase)
- CPP1 (tyrosine/serine/threonine protein phosphatase)
- CTRG_01770 (uncharacterized protein)
- CTRG_02673 (uncharacterized protein)
- CTRG_03237 (phosphatidylinositol-3-phosphatase)
- CTRG_04695 (triacylglycerol lipase)
- CTRG_04870 (tyrosine/serine/threonine protein phosphatase)
- LTP1 (tyrosine protein phosphatase)
- MIH1 (putative tyrosine protein phosphatase)
- OCA1 (putative tyrosine protein phosphatase)
- PPS1 (Pps1p)
- PTP1 (tyrosine protein phosphatase)
- PTP3 (tyrosine protein phosphatase)
- SIW14 (putative tyrosine protein phosphatase)
- TEP1 (putative phosphatidylinositol-3,4,5-trisphosphate 3-phosphatase)
